Set: cellular response to monoamine stimulus
Species: Homo sapiens
Database: Harmonizome dataset GO Biological Process Annotations 2023
Description: Any process that results in a change in state or activity of a cell (in terms of movement, secretion, enzyme production, gene expression, etc.) as a result of a monoamine stimulus. A monoamine is any of a group of molecular messengers that contain one amino group that is connected to an aromatic ring by ethylene group (-CH2-CH2-). Monoamines are derived from the aromatic amino acids phenylalanine, tyrosine, histidine and tryptophan. (Gene Ontology, GO_0071868)
Link: http://amigo.geneontology.org/amigo/term/GO_0071868
Set type: biological process
Association: gene-biological process associations from curated gene annotations
Measurement: association by literature curation

Genes (7):
- ADCY6 (adenylate cyclase 6)
- TGM2 (transglutaminase 2)
- NR4A3 (nuclear receptor subfamily 4 group A member 3)
- DRD5 (dopamine receptor D5)
- GNB1 (G protein subunit beta 1)
- GNG2 (G protein subunit gamma 2)
- DRD1 (dopamine receptor D1)
